# FLI1 (Fli-1 proto-oncogene, ETS transcription factor) (part 2 of 7)

Organism: Homo sapiens
Source: UniBind robust binding sites
Method: ChIP-seq peaks with a well-placed motif match, within 1000 bases of a transcription start site; from most of the collection's experiments

Genes with a site, most supported first, continued:
MYADM, LENG1, LENG8, LENG8-AS1, HSPBP1, ZNF579, ZNF865, ZNF416, ZNF671, ZNF256, ZSCAN22, LOC105372480, ZNF837, ENSG00000267858, TAF1B, LOC105373432, DDX1, SF3B6, FAM228B, ASXL2, OST4, CCDC121, GPN1, BABAM2, RBKS,
WDR43, EHD3, MEMO1, RASGRP3, NDUFAF7, CEBPZ, RMDN2, SRSF7, GEMIN6, COX7A2L, THADA, PPM1B, ENSG00000273106, ENSG00000285542, SRBD1, RPS27A, CLHC1, MTIF2, PNPT1, FANCL, AC007250.1, AHSA2P, USP34, USP34-DT, LOC107985767,
ENSG00000289855, C1D, PPP3R1, CNRIP1, C2orf42, SNRPG, MCEE, MPHOSPH10, AUP1, HTRA2, GCFC2, AC005034.6, TGOLN2, ENSG00000290110, IMMT, AC009309.1, CHMP3, EIF2AK3, LINC03052, ENSG00000291126, TMEM127, CIAO1, COX5B, MITD1, MRPL30,
RPL31, AC016738.1, IL18R1, TSLIG2, ENSG00000272994, GCC2, LIMS1-AS1, SEPTIN10, SOWAHC, POLR1B, DBI, C2orf76, EPB41L5, TMEM185B, NIFK, SPOPL, ENSG00000228043, ORC4, MBD5, MMADHC, MMADHC-DT, NR4A2, RBMS1, PSMD14-DT, PSMD14,
ENSG00000213160, DYNC1I2, PDK1, ENSG00000225205, CIRSR, SCRN3, LINC01116, LINC01117, CWC22, UBE2E3, ENSG00000236153, ITPRID2, ZC3H15, ANKAR, CAVIN2, ENSG00000233766, GTF3C3, PLCL1, TYW5, MAIP1, KCTD18, BZW1, BZW1-AS1, ORC2, ENSG00000183308,
NDUFB3, HYCC2, ENSG00000226261, AC064836.2, CARF, WDR12, CYP20A1, ENSG00000289294, PIKFYVE, RPE, ATIC, FN1, ENSG00000230695, XRCC5, USP37, CNOT9, CNPPD1, ENSG00000290093, DOCK10, SP100, CAB39, ARMC9, UBE2F, GPR35, HDLBP,
SEPTIN2, THAP4, ATG4B, DTYMK, TRIB3, ITPA, ENSG00000289494, SMIM26, ENSG00000284776, CFAP61, CRNKL1, XRN2, AL117332.1, TM9SF4, EIF2S2, DYNLRB1, TRPC4AP, PROCR, ERGIC3, ROMO1, NFS1, AL109614.1, TTI1, RPRD1B, YWHAB,
AL008725.1, SYS1, DNTTIP1, WFDC3, ZNF335, SLC35H1, LOC124904917, UBE2V1, ZFP64, RAE1, RPS21, RPS21-DT, ENSG00000273812, ENSG00000289634, DIDO1, GID8, PRPF6, MIR99AHG, C21orf91, USP16, AF129075.2, URB1, ENSG00000256073, SYNJ1, PAXBP1-AS1,
ENSG00000237945, LINC01426, CLDN14-AS1, ENSG00000289221, VPS26C, AP001412.1, HMGN1, PRDM15, AP001046.1, LINC01679, SLX9, LINC01547, COMT, UBE2L3, TOP3B, ZNF70, NIPSNAP1, ASCC2, PES1, RNF185, MIR3928, EIF4ENIF1, AL096701.4, FBXO7, TXN2,
ENSG00000100101, NOL12, MIEF1, ATF4, ST13, XPNPEP3, CCDC134, POLDIP3, Z93241.1, RNU12, PACSIN2, TTLL12, PRR5-ARHGAP8, LOC730668, CDPF1, ENSG00000289858, ZBED4, TUBGCP6, ENSG00000288871, MAPK11, NCAPH2, LMF2, CHKB, CHKB-DT, AC000050.1,
ITPR1, EDEM1, AC026202.3, MTMR14, TADA3, ARPC4, ARPC4-TTLL3, RPL32, XPC, LSM3, CCDC174, SH3BP5, EAF1, METTL6, DPH3, OXNAD1, RAB5A, EFHB, UBE2E1, ENSG00000223791, CMTM7, UBP1, WDR48, SCN11A, GORASP1,
TTC21A, ZNF35, LZTFL1, AC099782.2, SETD2, ENSG00000227398, PTPN23, PTPN23-DT, TREX1, SHISA5, USP19, USP4, GPX1, HYAL2, DCAF1, ABHD14B, RPL29, STAB1, TASOR, IL17RD, SCAANT1, EOGT, ENSG00000244513, ZNF717, GBE1,
C3orf38, TOMM70, LNP1, TRMT10C, PCNP, RPL24, ENSG00000244119, RDUR, CIP2A, DZIP3, SLC35A5, ATG3, RMP64, NEPRO-AS1, USF3, TIMMDC1, ENSG00000272662, GSK3B-DT, WDR5B, ENSG00000242531, WDR5B-DT, HSPBAP1, CCDC14, ZNF148, ENSG00000289324,
RPL32P3, MRPL3, LOC105374114, UBA5, ACAD11, SLC25A36, RNF7, ENSG00000285558, CHST2, PLSCR1, COMMD2, DHX36, SLC33A1, ENSG00000284952, LOC105374174, TIPARP, LINC00886, ENSG00000240875, CCNL1, RNA5SP146, GFM1, MFSD1, AC080013.5, IQCJ-SCHIP1, KPNA4,
KRT8P12, B3GALNT1, ZBBX, PDCD10, SERPINI1, GOLIM4, TERC, Telomerase-vert, EIF5A2, AC061708.1, NDUFB5, MRPL47, ENSG00000288698, SOX2-OT, YEATS2, PSMD2, EIF4G1, TRA2B, LPP, LPP-AS2, LINC02026, ENSG00000231770, TMEM44, ENSG00000229334, PCYT1A,
UBXN7, RNF168, FBXO45, WDR53, ENSG00000232065, DRC9, TMEM175, GAK, SLC75A1, ENSG00000249673, TMEM128, ENSG00000289032, BLOC1S4, KIAA0232, ENSG00000250634, ZBED11, ENSG00000288606, DHX15, SMIM20, UGDH-AS1, SLAIN2, FRYL, OCIAD2, SCFD2, CLOCK,
EXOC1, UBA6, UBA6-DT, UTP3, RUFY3, MOB1B, MOB1B-AS1, NAAA, MRPL1, GPAT3, AC131944.1, SMARCAD1, SMARCAD1-DT, MTTP, TRMT10A, DNAJB14, BANK1, ENSG00000246560, ENSG00000288913, ELOVL6, SPRY1, PLK4, ENSG00000286320, ELMOD2, ARFIP1,
TIGD4, GALNT7-DT, CDKN2AIP, IRF2, FRG1, FRG1-DT, EXOC3, ENSG00000221990, NSUN2, SRD5A1, MARCHF6, MARCHF6-DT, C5orf22, DROSHA, TARS1, ENSG00000249572, RAI14, AC025754.1, SKP2, LMBRD2, DAB2, ENSG00000289699, RIMOC1, ENSG00000177738, ANXA2R,
SETD9, AC008937.1, DEPDC1B, ENSG00000287434, DIMT1, TRIM23, TRAPPC13, SHLD3, SREK1, AC025442.1, ENSG00000248884, CDK7, MRPS27, PTCD2, TNPO1, BTF3, ENSG00000272525, IQGAP2, AGGF1, ENSG00000285000, MSH3, DHFR, XRCC4, TMEM167A, MEF2C,
MEF2C-AS1, ARB2A, ARB2A-DT, GIN1, PPIP5K2, ENSG00000224032, SNORA13, PGGT1B, AC008494.3, TMED7, TMED7-TICAM2, ATG12, AP3S1, SLC12A2, SLC12A2-DT, FBN2, SLC22A4, LINC02863, HSPA4, AC113410.4, SAR1B, SEC24A, HNRNPA0, HSPA9, STING1,
CYSTM1, APBB3, SLC35A4, HARS2, HARS1, ENSG00000288892, RBM27, RBM27-POU4F3, FBXO38, ENSG00000247199, SH3TC2, MIR584, SH3TC2-DT, HMGXB3, TIGD6, TCOF1, TNIP1, ENSG00000289970, SLC36A1, G3BP1, LOC100652758, HAVCR2, MED7, THG1L, CLINT1,
PANK3, STK10, SFXN1, TSPAN17, PDLIM7, RMND5B, HNRNPH1, CANX, MGAT1, LINC02521, FAM50B, PRP4K, AL138831.1, GCNT2, PAK1IP1, C6orf52, TMEM14C, EDN1, NUP153, ENSG00000272269, TDP2, ACOT13, TRIM38, LINC00240, H4C9,
ENSG00000290032, H4C13, ZSCAN9, ZKSCAN3, ZSCAN12, TRIM26, MRPS18B, PPP1R10, DDX39B, DDX39B-AS1, SNORD84, APOM, BAG6, HSPA1A, HSPA1L, AGPAT1, ENSG00000225914, VPS52, RPS18, DAXX, TAF11, RPL10A, MAPK14, NFYA, OARD1,
CCND3, CNPY3, ENSG00000287825, PEX6, RRP36, YIPF3, POLR1C, MAD2L1BP, SUPT3H, ENSG00000270761, CENPQ, MMUT, EFHC1, CD109, COX7A2, DOP1A, SNX14, ZNF292, ENSG00000111850, MMS22L, MIR2113HG, MTRES1, OSTM1, CD164, AL359711.2,
GTF3C6, SLC60A2, SLC60A2-DT, REV3L, TRAF3IP2-AS1, TRAF3IP2, CEP85L, PKIB, NCOA7, TRMT11, PEX7, IFNGR1, CCDC28A, CCDC28A-AS1, ENSG00000229017, LTV1, ADGB, STXBP5-AS1, PCMT1, MTHFD1L, ZBTB2, DCPH1, RMND1, ARID1B, FAM120B,
TBP, ZFAND2A, ZFAND2A-DT, NUDT1, MRM2, ENSG00000286192, AC072054.1, AP5Z1, RNF216P1, RBAK, RBAK-RBAKDN, RNF216, CCZ1, AC004895.1, RAC1, ZDHHC4, INTS15, ICA1, ENSG00000229970, ENSG00000244239, ARL4A, ETV1, CCDC126, HNRNPA2B1, SNX10,
TAX1BP1, TAX1BP1-AS1, FKBP9, DPY19L1, HERPUD2, HERPUD2-AS1, SEPTIN7, VPS41, CDK13, ENSG00000259826, DDX56, PPIA, LOC100996437, ELN-AS1, LINC03009, GSAP, ENSG00000273341, DMTF1, DMTF1-AS1, TMEM243, DBF4, SLC25A40, ENSG00000280440, ENSG00000105793, GATAD1,
TMBIM7P, ASNS, TECPR1, ARPC1B, ZSCAN25, ZSCAN21, COPS6, AP4M1, PPP1R35, PPP1R35-AS1, TSC22D4, GNB2, SERPINE1, PLOD3, ZNHIT1, FIS1, IFT22, PRKRIP1, ALKBH4, LRWD1, MIR5090, PMPCB, ORC5, PIK3CG, LAMB1,
TMEM168, LSM8, CALU, ZC3HC1, TMEM209, SSMEM1, CEP41, MKLN1, SLC35B4, LUC7L2, SLC37A3, MKRN1, AGK, AGK-DT, SSBP1, WEE2-AS1, TRBV27, GSTK1, TPK1, PDIA4, GIMAP1, GIMAP1-GIMAP5, SLC4A2, PRKAG2, XRCC2,
INSIG1, INSIG1-DT, LMBR1, LOC105375610, NCAPG2, TNKS, RNU6-842P, MIR320A, C8orf58, BIN3, RHOBTB2, CHILL1, TNFRSF10D, ADAM28, MIR6876, CCDC25, RNU6-1276P, ELP3, INTS9, HMBOX1, DUSP4, GSR, POFUT3, MAK16, ERLIN2,
LOC102723701, PLPP5, TACC1, AP3M2, AC103724.3, SLC20A2, SMIM19, AC064807.3, ATP6V1H, TGS1, TMEM68, RPS20, SNORD54, ENSG00000253603, NSMAF, RRS1, RRS1-DT, VCPIP1, C8orf44-SGK3, ENSG00000245910, ELOC, RMDN1, TMEM64, LOC124906712, RPL30,
ENSG00000288752, VPS13B, VPS13B-DT, PABPC1, YWHAZ, RRM2B, ENSG00000246263, ENSG00000253633, ENSG00000253669, SLC25A32, DCAF13, ENSG00000251003, NUDCD1, ENY2, MTBP, MRPL13, C8orf76, NSMCE2, WASHC5, CYRIB, DNAAF11, TMEM71, DENND3-AS1, GLI4, ZNF623,
PUF60, ENSG00000287222, PLEC, SHARPIN, MAF1, ZNF251, ZNF250, ZNF252P-AS1, ZNF252P, PUM3, ENSG00000289552, UHRF2, DMAC1, ENSG00000215237, ENSG00000291185, HAUS6, RPS6, KLHL9, IFT74, PLAA, RIGI, APTX, DNAJA1, UBE2R2, DCAF12,
STOML2, SPAG8, ZCCHC7, LOC105376034, TOMM5, ENSG00000256966, ENSG00000289159, UBQLN1, UBQLN1-AS1, KIF27, HNRNPK, CDK20, CKS2, ENSG00000289123, CENPP, NOL8, ERP44, INVS, PGAP4, RNF20, EPB41L4B, SNX30, SNX30-DT, FKBP15, SLC31A1,
PRPF4, CDC26, ALAD, AKNA, CDK5RAP2, TRAF1, RAB14, GSN-AS1, ZBTB6, ZBTB26, RPL35, MAPKAP1, CDK9, MIR3960, MIR2861, DPM2, BBLN, ODF2, DYNC2I2, ZER1, TBC1D13, PTPA, AL161785.2, TOR1B, TOR1A,
SETX, TSC1, GFI1B, MIR548AW, SURF4, STKLD1, SLC2A6, ENSG00000238058, GPSM1, DKFZP434A062, NOTCH1, EGFL7, TMEM203, NDOR1, SYAP1, MBTPS2, SAT1, SAT1-DT, LOC127933115, EIF2S3, ZFX, ZFX-AS1, POLA1, RPGR, DDX3X,
TIMP1, RBM3, AC115618.1, WDR45, ENSG00000288053, ENSG00000280116, ENSG00000289245, GNL3L, IGBP1, OGT, PIN4, RPS4X, JPX, ENSG00000274430, ENSG00000276784, RLIM, PGK1, ATP7A, ENSG00000248503, BRWD3, LOC124905202, BTK, RPL36A, RPL36A-HNRNPH2, ALG13,
AIFM1, AL139234.1, RAP2C, RAP2C-AS1, MMGT1, SLC9A6, EOLA2, EOLA2-DT, ARHGAP4, IKBKG, FUNDC2, ENSG00000272438, NOC2L, ISG15, SDF4, B3GALT6, DVL1, FAAP20, AL590822.1, TPRG1L, AL513320.1, WRAP73, AL031848.2, RERE, GPR157,
MIR34AHG, LNCTAM34A, H6PD, SLC25A33, PIK3CD, PIK3CD-AS2, UBE4B, SRM, MTOR, AGTRAP, CLCN6, MTHFR, KIAA2013, ENSG00000235084, ENSG00000237301, DDI2, ZBTB17, CPLANE2, RNU1-2, BX284668.6, ENSG00000290122, MFAP2, AL049569.1, ENSG00000288636, SDHB,
MRTO4, EMC1, KIF17, SH2D5, AL663074.1, EIF4G3, LINC00339, LINC01635, ENSG00000289694, FUCA1, PNRC2, RCAN3, MIR4425, SELENON, MTFR1L, AL020996.1, PAFAH2, RPS6KA1, NUDC, WDTC1, WASF2, FGR, TRNAU1AP, SNHG12, AC092265.1,
MATN1-AS1, LAPTM5, PEF1, ENSG00000235790, AC114488.3, KHDRBS1, TMEM39B, AL445248.1, RBBP4, TSLIG1, AC114489.1, PHC2, ENSG00000233246, SMIM12, NCDN, KIAA0319L, LSM10, SNIP1, GNL2, AL513220.1, INPP5B, UTP11, SMAP2, ZFP69B, NFYC,
SCMH1, AC093151.8, ZMYND12, PPCS, PPIH, YBX1, CCDC24, KIF2C, LINC01144, NASP, TMEM69, KLHL27, EFCAB14, TXNDC12, ZFYVE9, TCEANC2, TMEM59, MIR4781, TTC4, PARS2, OMA1, AL035411.3, JUN, NFIA, KANK4,
ATG4C, JAK1, ENSG00000288804, GNG12-AS1, ZRANB2, ZRANB2-DT, ADGRL4, RPL10AP4, CTBS, ENSG00000284882, LRRC8D, ENSG00000272931, HFM1, CDC7, RPAP2, GLMN, GFI1, EVI5, DIPK1A, ENSG00000289544, TMED5, CCDC18, GCLM, ALG14, RWDD3,
RWDD3-DT, AGL, DBT, ENSG00000230287, CDC14A, VAV3, EEIG2, STXBP3, CLCC1, PSMA5, RBM15, RBM15-AS1, DDX20, LOC101928718, PHTF1, RSBN1, AL137856.1, CSDE1, VANGL1, MAN1A2, RNVU1-2A, ENSG00000244619, TXNIP, RNVU1-8, CHD1L,
RNVU1-21, MIR5087, SF3B4, ANP32E, C1orf54, TARS2, LOC107985203, CHTOP, ENSG00000271853, AL162258.2, ENSG00000289935, DENND4B, SLC39A1, AL358472.4, ATP8B2, PMVK, CKS1B, ADAM15, SLC50A1, FDPS, ASH1L, MSTO1, DAP3, YY1AP1, ENSG00000203761,
GON4L, RXFP4, ARHGEF2, ARHGEF2-AS2, LAMTOR2, GPATCH4, METTL25B, ISG20L2, LOC101928264, ENSG00000279430, TAGLN2, SLAMF1, UFC1, SDHC, ENSG00000289141, UHMK1, UCK2, RPS17P6, CD247, AL359962.3, TIPRL, BLZF1, NME7, SLC19A2, Z99572.1,
SELL, PIGC, CACYBP, LOC105371622, MRPS14, CRYZL2P, C1orf220, ABL2, DHX9, ENSG00000287808, LAMC1, ENSG00000289581, COLGALT2, PTGS2, ENSG00000273129, AL136987.1, DENND1B, KIF14, TIMM17A, PTPN7, ENSG00000228288, AC098934.4, ATP2B4, PPP1R15B, ENSG00000288934,
PIK3C2B, SLC45A3, IKBKE, RASSF5, LPGAT1, LPGAT1-AS1, NSL1, TATDN3, IARS2, RAB3GAP2, DISP1, AL929091.1, TP53BP2, ENSG00000288999, WDR26, SRP9, TMEM63A, H3-3A, LIN9, ITPKB-IT1, RPS18P3, ZNF678, RAB4A, RAB4A-AS1, COG2,
EGLN1, ENSG00000289377, SNORA14B, RBM34, ENSG00000289114, ARID4B, GGPS1, TBCE, B3GALNT2, ERO1B, LGALS8, LGALS8-AS1, EXO1, ENSG00000288723, CEP170, HNRNPU, BX323046.1, AHCTF1, LINC02897, GTPBP4, AL359878.1, PFKP, ENSG00000289882, GDI2, AL596094.1,
PFKFB3, KIN, ATP5F1C, USP6NL, UPF2, DHTKD1, DCLRE1C, MEIG1, RSU1, LOC105376435, ARL5B, MIR1915, COMMD3, COMMD3-BMI1, THNSL1, ABI1, RAB18, SVIL, MAP3K8, ENSG00000289874, CCDC7, ENSG00000286409, ZNF239, NCOA4, ERCC6,
WASHC2A, WASHC2EP, ASAH2B, AL589794.2, CSTF2T, ZWINT, LOC124902546, ADO, NRBF2, SIRT1, VPS26A, EIF4EBP2, PALD1, MRPS16, ENSG00000227540, PPP3CB, PPP3CB-AS1, USP54, SEC24C, LOC124902453, SAMD8, CCSER2, RNU1-19P, SHLD2, GLUD1,
PTEN, KLLN, MLDHR, IFIT3, KIF20B, AL157400.3, PCGF5, BTAF1, IDE, KIF11, CEP55, HELLS, PIK3AP1, ZFYVE27, R3HCC1L, PYROXD2, ENTPD7, AL133353.1, COX15, CUTC, ENSG00000285932, SCD, ENSG00000231188, OLMALINC, ENSG00000289301,
KAZALD1, HPS6, LDB1, NT5C2, ENSG00000273485, SFR1, CFAP58, CFAP58-DT, ADD3-AS1, SMNDC1, ACSL5, BAG3, MCMBP, SEC23IP, BUB3, FANK1, PWWP2B, CYP2E1, IFITM3, AC136475.5, RNH1, DEAF1, TMEM80, AP2A2, CD81,
RHOG, STIM1, TRIM21, ENSG00000291144, SMPD1, TRIM3, MRPL17, SYT9-AS1, PPFIBP2, EIF3F, LINC02709, EIF4G2, LOC101928053, ENSG00000255400, PSMA1, ENSG00000256206, CYP2R1, C11orf58, RPS13, PIK3C2A, UEVLD, ARL14EP, ARL14EP-DT, EIF3M, QSER1,
HIPK3, NAT10, HSD17B12, ACCS, SLC35C1, PEX16, DGKZ, AMBRA1, ATG13, HARBI1, PTPMT1, FNBP4, PTPRJ, CLP1, OR9Q1, LPXN, FAM111A, FAM111A-DT, LOC100422399, OR4D9, LINC02739, OSBP, PRPF19, ENSG00000257052, TMEM109,
TMEM109-DT, TKFC, DDB1, INCENP, AP002793.1, MTA2, GANAB, INTS5, LBHD1, UQCC3, UBXN1, BSCL2, POLR2G, STX5, STX5-DT, LGALS12, STIP1, ENSG00000288852, ENSG00000289486, TRPT1, NUDT22, FKBP2, LOC114841035, ESRRA, RASGRP2,
SF1, ENSG00000269038, MEN1, TIGD3, ENSG00000289231, MALAT1, AP000769.2, ENSG00000290026, MUS81, FOSL1, B4GAT1, B4GAT1-DT, MRPL11, AP001885.2, PPP1CA, ENSG00000260877, NADSYN1, LAMTOR1, CLPB, LINC01537, PAAF1, COA4, POLD3, RNF169, GDPD5,
TSKU, TSKU-AS1, LINC02728, DLG2, TMEM126B, TMEM126A, SYTL2, ENSG00000254699, FZD4, FZD4-DT, AP003718.1, SMCO4, AMOTL1, ENSG00000245552, YAP1, YAP1-DT, CASP4, CWF19L2, ALKBH8, CUL5, AP003307.1, ACAT1, AP002433.1, C11orf65, RDX,
FDX1, CFAP68, FDXACB1, ENSG00000258529, DIXDC1, ZPR1, AP001267.4, AP001267.2, HMBS, ENSG00000289553, TBCEL, SORL1, SORL1-AS1, AP001977.1, UBASH3B, JHY, HSPA8, AP000926.2, SIAE, SLC37A2, HYLS1, DDX25, PUS3, DCPS, TIRAP-AS1,
ENSG00000289936, SNX19, RAD52, DCP1B, AC005342.1, PARP11, TNFRSF1A, GAPDH, NOP2, CHD4, USP5, LRRC23, ATN1, C1RL, C1RL-AS1, GDF3, C3AR1, M6PR, MANSC1, DDX47, ATF7IP, ARHGDIB, EPS8, STRAP, DNAI7,
ETFRF1, ITPR2, TM7SF3, STK38L, KLHL42, MANSC4, FAR2-AS1, DDX11, DDX11-AS1, ETFBKMT, YARS2, AC087588.3, GXYLT1, PPHLN1, TWF1, PLEKHA8P1, ANO6, ENSG00000273015, ARID2, ENSG00000289229, AMIGO2, PCED1B, SLC48A1, ENSG00000269514, ZNF641,
AC090115.1, RHEBL1, TUBA1A, TUBA1C, ENSG00000258101, RACGAP1, SMARCD1, COX14, AC074032.1, AC068987.2, TMDD1, KRT80, KRT8, PFDN5, ENSG00000288663, AAAS, PRR13, ENSG00000257379, SMUG1, CBX5, NCKAP1L, ORMDL2, SARNP, MYL6B, PAN2,
STAT2, SHMT2, AC137834.2, DDIT3, LOC128125814, ENSG00000287908, ENSG00000257953, GIHCG, USP15, MIR6125, MON2, SRGAP1, RASSF3, LEMD3, LOC124902953, RAP1B, ENSG00000289173, NUP107, LOC100507250, SLC35E3, CCT2, MIR3913-1, MIR3913-2, LNCOG, E2F7,
PPP1R12A, PPP1R12A-AS1, RLIG1, AC010201.3, AC010201.1, ENSG00000139323, POC1B-GALNT4, ENSG00000257725, LINC01619, LINC02391, EEA1, LOC105369908, NUDT4, PLXNC1, NDUFA12, SNRPF, SNRPF-DT, CCDC38, AMDHD1, RN7SKP11, DRAM1, WASHC3, IGF1, TTC41P, TXNRD1,
SLC41A2, MTERF2, LOC196469, FICD, LINC01498, ENSG00000257221, DAO, SVOP, ENSG00000279630, UNG, SH2B3, MAPKAPK5, MAPKAPK5-AS1, ENSG00000292259, ERP29, OAS3, RBM19, WSB2, VSIG10, COX6A1, ENSG00000111780, CABP1, ARL6IP4, SBNO1, SBNO1-AS1,
MIR8072, RILPL2, TMED2, ENSG00000247373, ATP6V0A2, SLC15A4, ZNF26, ZNF140, ZNF268, TPTE2-AS1, IFT88, LOC105370103, RNU4-9P, LATS2, SAP18, LOC124900339, FGF9, ENSG00000289860, SACS, CPAP, RNF6, AL138966.2, USP12, MTIF3, ENSG00000289827,
LNX2, STARD13, CCNA1, PROSER1, NHLRC3, LHFPL6, SUGT1P3, VWA8, VWA8-AS1, DGKH, CCDC122, LACC1, NUFIP1, GPALPP1, AL138963.4, LCP1, RB1, RB1-DT, FNDC3A, INTS6, RPS4XP16, INTS6-AS1, DHRS12, ENSG00000231856, DIAPH3,
TDRD3, COMMD6, LMO7, ENSG00000289878, DNAJC3, DNAJC3-DT, ENSG00000260992, UBAC2, UBAC2-AS1, FGF14-IT1, FGF14-AS2, TPP2, BIVM, ARGLU1, ENSG00000272274, AL157762.1, MIR8073, CARS2, LAMP1, TMEM255B, CDC16, PNP, METTL17, NDRG2, HNRNPC,
METTL3, TRAV22, ENSG00000211808, TRAV31, ENSG00000259003, ENSG00000259054, DAD1, LRP10, NGDN, ENSG00000273618, PCK2, EMC9, G2E3, ENSG00000151327, PSMA6, LOC112268136, FBXO33, LOC105370460, RPS29, LRR1, NIN, GNG2, RTRAF, CNIH1, MIR4308,
LGALS3, DLGAP5, AP5M1, EXOC5, TIMM9, KIAA0586, RHOJ, PPP2R5E, ENSG00000261242, ESR2, AL161756.1, ZBTB25, ZBTB1, SPTB, ENSG00000258623, EXD2, SLC39A9, ERH, MED6, MAP3K9, PCNX1, AC004825.2, SIPA1L1, ZFYVE1, ACOT2,
MIDEAS-AS1, BBOF1, ENTPD5, ABCD4, FCF1, AREL1, ACYP1, NEK9, AL049780.2, ENSG00000259687, CIPC, ENSG00000259164, TMED8, SAMD15, AL049775.2, AL049775.3, FOXN3, EFCAB11, ENSG00000259053, CALM1, ENSG00000287663, LINC02321, RPS6KA5, GPR68, CCDC88C,
SYNE3-AS1, ATG2B, GSKIP, CYP46A1, ENSG00000258982, SLC25A29, WARS1, WDR25, LINC02285, LOC124903386, CINP, TECPR2, TNFAIP2, ENSG00000259717, MARK3, AL132712.1, INF2, AKT1, CLBA1, TEDC1, CYFIP1, AVEN, LPCAT4, GOLGA8B, SPRED1,
RASGRP1, LOC105370777, SRP14, SRP14-DT, IVD, RAD51, RAD51-AS1, C15orf62, VPS18, EXD1, CHP1, RPAP1, ENSG00000260282, TMEM62, CCNDBP1, AC068724.1, LOC124903478, TUBGCP4, ZSCAN29, WDR76, GOLM2, ENSG00000289277, SHF, SLC28A2-AS1, AC051619.11,
BLOC1S6, ENSG00000260170, SECISBP2L, COPS2, ENSG00000259467, MAPK6, LEO1, RAB27A, DNAAF4, DNAAF4-CCPG1, RFX7, SLTM, GTF2A2, ENSG00000273721, ICE2, RORA-AS1, ENSG00000289547, USP3, PLEKHO2, ENSG00000249240, AC069368.2, TIPIN, UACA, PKM, ADPGK,
ADPGK-AS1, SEMA7A, ARID3B, EDC3, CYP1A1, ULK3, PPCDC, PRMT2IP, AC105137.2, IMP3, AC105020.6, HMG20A, CIB2, MTHFS, AC015871.7, ENSG00000259642, IL16, ENSG00000260608, ENSG00000176700, ENSG00000291159, NMB, AKAP13, AEN, ISG20, HAPLN3,
AC021422.1, UNC45A, FAM174B, ENSG00000272888, ENSG00000289200, ALDH1A3-AS1, MRPL28, RAB40C, RHOT2, AC009041.1, NUBP2, SPSB3, MSRB1, NTHL1, TSC2, RAB26, AMDHD2, PDPK1, ENSG00000260565, PRSS27, SRRM2, SRRM2-AS1, PRSS30P, ENSG00000289222, AC108134.3,
ZNF200, NAA60, ENSG00000263212, SLX4, LOC105371062, ENSG00000288935, CORO7-PAM16, CORO7, HMOX2, NMRAL1, NUDT16L1, DNAAF8, ANKS3, EEF2KMT, ENSG00000140650, TMEM186, NUBP1, ENSG00000289073, ZC3H7A, SNX29, NPIPB2, BFAR, RRN3, ENSG00000260735, ITPRIPL2,
ENSG00000261427, LYRM1, DCUN1D3, EEF2K, POLR3E, TNRC6A, AC133552.5, IL21R, KATNIP, GTF3C1, ATXN2L, AC145285.3, C16orf54, AC009133.3, KIF22, AC009133.4, CDIPT, CDIPTOSP, AC120114.2, KCTD13, ENSG00000247735, LOC112694756, ZNF48, ITGAL, ZNF688,
AC002310.2, ZNF785, AC093249.2, RNF40, CFAP119, BCL7C, MIR762, KRABD5, ZNF267, PHKB, ITFG1, SIAH1, CNEP1R1, ADCY7, OGFOD1, NUDT21, RSPRY1, PSME3IP1, CIAPIN1, COQ9, CFAP263, TK2, AC010542.4, CKLF, CKLF-CMTM1,
CMTM3, CBFB, TRADD, NOL3, ATP6V0D1, ATP6V0D1-DT, CTCF, LOC100505942, ENSG00000261884, PSMB10, SLC12A4, ENSG00000289991, SLC7A6, UTP4, CHTF8, DERPC, WWP2, EXOSC6, FCSK, ZNF23, ENSG00000247324, ZNF19, AP1G1, ATXN1L, HCCAT5,
RFWD3, TMPOP2, GABARAPL2, C16orf46, ENSG00000245059, AC099524.1, ENSG00000289733, HSBP1, CDH13-AS2, ENSG00000288849, COTL1, CLMB, ENSG00000268804, FBXO31, AC126696.1, SLC7A5-AS1, ANKRD11, ENSG00000197912, VPS9D1, VPS53, TLCD3A, SCARF1, HIC1, AC090617.1, SMG6,
SRR, TSR1, ENSG00000289388, RAP1GAP2, P2RX1, SPNS3, ARRB2, MED11, AC091153.4, ENSG00000230201, RNF167, SLC25A11, PFN1, CAMTA2, AC004771.3, ENSG00000262678, RABEP1, C1QBP, DHX33, ENSG00000262099, SMIM48, NLRP1, RNASEK-C17orf49, SLC16A13, DLG4,
ELP5, CTDNEP1, TMEM102, TNFSF13, AC016876.3, EIF4A1, ENSG00000264772, MPDU1, MPDU1-AS1, ENSG00000288748, ENSG00000288993, CFAP52, STX8, TRIM16, UBB, COPS3, FLII, TVP23B, SACK1G, SPECC1, NATD1, PIGS, NEK8, TRAF4, AC010761.2,
FAM222B, AC024267.3, FLOT2, AC024267.6, ENSG00000263709, ENSG00000290928, EVI2B, EVI2A, PSMD11, RFFL, RAD51D, SLFN12, SLFN12L, AATF, ARHGAP23, RPL23, SNORA21, ENSG00000265460, MED1, PSMD3, LOC105371773, CCR7, SMARCE1, AC073508.3, KRT10-AS1,
KRT15, P3H4, RAB5C, ENSG00000267261, ENSG00000267658, GHDC, NAGLU, ENSG00000266929, PSMC3IP, AC067852.5, BECN1, PSME3, MIR6781, PTGES3L-AARSD1, RUNDC1, PTGES3L, NBR1, ENSG00000267002, TMEM101, TMUB2, ASB16-AS1, ATXN7L3, GRN, ENSG00000233483, ENSG00000267278,
ARHGAP27, ENSG00000263293, OSBPL7, PNPO, ENSG00000234494, ABI3, GNGT2, ENSG00000204584, DLX4, RSAD1, ANKRD40, LUC7L3, SPAG9, NME2, PCTP, TRIM25, AC015912.3, COIL, CUEDC1, MKS1, LPO, LOC105371841, SUPT4H1, RAD51C, TEX14,
IGBP1C, VMP1, PTRH2, AC025048.1, METTL2A, MAP3K3, LIMD2, CCDC47, DDX42, PSMC5, FTSJ3, ERN1, ENSG00000289957, PECAM1, CEP112, C17orf58, SLC16A6, NAT9, SLC38A12, ATP5PD, KCTD2, MIF4GD, MIF4GD-DT, ENSG00000265342, MIR3678,
TMEM94, TSEN54, LLGL2, UNC13D, ACOX1, TEN1, TEN1-CDK3, EXOC7, FOXJ1, RNF157-AS1, MGAT5B, CYTH1, TIMP2, CANT1, CBX8, CBX4, CEP131, RENO1, ACTG1, NPLOC4, CCDC137, OXLD1, HGS, ARL16, MAFG,
GPS1, RFNG, DUS1L, CSNK1D, ENSG00000287737, NARF, NARF-AS2, AP000915.2, TYMS, ENSG00000176912, AP001178.1, ENSG00000262001, PPP4R1, AFG3L2, CEP76, PSMG2, CEP192, ENSG00000266969, ZNF519, ABHD3, RBBP8, CABLES1, RMC1, B4GALT6, AC017100.1,
TRAPPC8, AC009831.1, AC011815.2, ZNF396, PIK3C3, KATNAL2, ACAA2, SCARNA17, ENSG00000252139, ENSG00000267322, CFAP53, ELAC1, ENSG00000267699, TCF4, NARS1, MALT1, MALT1-AS1, PMAIP1, KDSR, KDSR-DT, RTTN, LOC105372180, ZNF407, ZNF407-AS1, CTDP1,
CTDP1-DT, AC068473.5, ENSG00000266933, BSG, ENSG00000267751, POLRMT, RNF126, AC004156.1, NDUFS7, DAZAP1, UQCR11, ENSG00000267059, REXO1, KLF16, CSNK1G2, SLC39A3, ENSG00000267001, S1PR4, ENSG00000289471, AC004637.1, APBA3, DAPK3, PIAS4, YJU2, ENSG00000280247,
HDGFL2, FEM1A, AC005523.1, TICAM1, MLLT1, MIR6791, ENSG00000267852, KANK3, ENSG00000267986, ADAMTS10, ZNF558, MBD3L1, AC008734.2, ZNF317, ZNF699, ZNF562, OLFM2, PPAN, PPAN-P2RY11, MIR4322, S1PR2, TYK2, PDE4A, SMARCA4, ZNF136,
ZNF443, ZNF791, ZNF490, WDR83OS, ENSG00000269590, FBXW9, JUNB, STX10, BRME1, CC2D1A, IL27RA, AC022098.2, ASF1B, ADGRL1-AS1, ENSG00000266913, GIPC1, NDUFB7, RAB8A, ENSG00000289333, KLF2, MYO9B, HAUS8, NR2F6, USHBP1, GTPBP3,
MVB12A, AC010319.3, ARRDC2, ENSG00000269145, KXD1, COPE, DDX49, HOMER3, ENSG00000269019, TMEM161A, SUGP1, MAU2, GATAD2A, GMIP, ATP13A1, ZNF506, ENSG00000267581, GARRE1, ZNF302, SCGB2B2, ENSG00000279329, ZNF792, ENSG00000289845, COX6B1, NFKBID,
ZNF461, ZNF790-AS1, ZNF829, ZNF568, CATSPERG, TSLIG3C, ACTN4, CAPN12, ECH1, HNRNPL, PAK4, GMFG, ENSG00000290031, PAF1, MED29, ENSG00000288919, SUPT5H, SERTAD1, AC010271.2, ITPKC, SNRPA, ACTMAP, RAB4B, ENSG00000171570, TMEM91,
EXOSC5, BCKDHA, CEACAM21, AC243960.1, PAFAH1B3, PRR19, ZNF575, ZNF45, ZNF223, ZNF284, ZNF224, ZNF226, AC138470.2, ZNF227, ZNF112, CEACAM16-AS1, CLPTM1, TRAPPC6A, BLOC1S3, EML2-AS1, QPCTL, SNRPD2, AC008635.1, TMEM160, INAFM1,
DHX34, ENSG00000288827, NAPA, ZNF114, ENSG00000268186, GRWD1, LMTK3, DBP, RASIP1, FUT1, BCAT2, NUCB1, ENSG00000268157, FCGRT, BCL2L12, IRF3, AP2A1, CLDND2, ENSG00000269403, ENSG00000268889, ZNF766, ZNF480, AC010320.3, ZNF880, ZNF528,
ZNF528-AS1, ENSG00000228323, ENSG00000267265, PPP6R1, UBE2S, ZNF524, FIZ1, ZNF805, ZNF547, TRAPPC2B, ENSG00000268133, ZNF548, ENSG00000269533, ZNF773, ZNF530, ZNF134, ZNF586, ZNF606, ZNF606-AS1, ZNF329, LOC124904784, ZNF274, ZNF544, ENSG00000283515, ZNF584,
ENSG00000232098, ZNF132, ENSG00000269473, ZNF324B, AC012313.9, MZF1, RPL23AP79, AC144450.1, EIPR1, ADI1, LOC124907725, ENSG00000236008, ITGB1BP1, CPSF3, ODC1, ENSG00000257135, FLJ33534, CIMIP5, ROCK2, NBAS, CYRIA, TTC32, ENSG00000271991, WDR35, WDR35-DT,
WDCP, ITSN2, SLC35F6, TMEM214, SLC5A6, ATRAID, MPV17, ZNF513, ZNF512, ENSG00000259080, YPEL5, HEATR5B, GPATCH11, QPCT, CDC42EP3, DHX57, MORN2, MAP4K3, MAP4K3-DT, ENSG00000227028, AC009236.2, RTN4, CFAP36, PUS10, PEX13,
B3GNT2, MDH1, WDPCP, AFTPH, ENSG00000260101, SPRED2, MEIS1, LINC01829, ETAA1, AC017083.1, APLF, FBXO48, AAK1, GMCL1, SNRNP27, PCBP1-AS1, TGFA, SMYD5, FBXO41, DUSP11, STAMBP, MOB1A, RTKN, INO80B, INO80B-WBP1,
MOGS, AC005041.5, POLE4, KCMF1, RETSAT, ELMOD3, KDM3A, KRCC1, EIF2AK3-DT, RPIA, ARID5A, TXNDC9, CHST10, RFX8, MAP4K4, IL1R1, SLC67A2, TMEM182, GCC2-AS1, BUB1, LOC105373554, AC017002.6, MERTK, TMEM87B, AC093675.1,
RABL2A, RPL23AP7, RNU4ATAC, ENSG00000265451, IWS1, LIMS2, SFT2D3, SMPD4BP, MZT2A, LINC03124, CCNT2, ENSG00000224043, UBXN4, NMI, TTC21B, FASTKD1, PHOSPHO2, CFAP210, TLK1, DLX1, SP3, ENSG00000289296, OLA1, CHRNA1, IFT70A,
PDE11A, ENSG00000234663, ITGAV, TFPI, WDR75, ENSG00000288866, OSGEPL1, OSGEPL1-AS1, INPP1, MFSD6, MYO1B, MYO1B-AS1, CCDC150, ENSG00000282836, ANKRD44, COQ10B, SGO2, CLK1, CASP8, SUMO1, AC064836.3, FAM117B, ABI2, RAPH1, ENSG00000229647,
ENSG00000223725, CREB1, METTL21A, PLEKHM3, SMARCAL1, ENSG00000235042, RPL37A, RPL37A-DT, ENSG00000233143, TNS1, PNKD, TMBIM1, CATIP-AS1, ENSG00000288819, CTDSP1, AC021016.3, BCS1L, ZNF142, CHPF, TMEM198, CT75, FARSB, AP1S3, FAM124B, RHBDD1,
ENSG00000290086, MFF, MFF-DT, ITM2C, AC112721.2, UBE2F-SCLY, ILKAP, AC093585.1, PPP1R7, PASK, ZCCHC3, NRSN2-AS1, SDCBP2, SIRPB2, LOC100289473, STK35, NOP56, MIR1292, CPXM1, MRPS26, CDC25B, PANK2, ENSG00000229539, SMOX, PRNP,
RASSF2, SEC23B, DTD1, LINC00652, LCDR, NAA20, ENSG00000230400, LOC124904963, CD93, NXT1, ENSG00000234832, GZF1, ACSS1, PYGB, HM13, BCL2L1, PDRG1, NOL4L, MAPRE1, CDK5RAP1, ENSG00000288878, PXMP4, CHMP4B, ZNF341-AS1, ITCH,
ENSG00000289720, GGT7, EDEM2, ENSG00000235214, EIF6, SPAG4, CPNE1, RBM12, PHF20, EPB41L1, RBL1, AL136172.1, BLCAP, SACK1D, L3MBTL1, PKIG, SYS1-DBNDD2, ACOT8, ZSWIM3, ZMYND8, ENSG00000289848, PREX1, ARFGEF2, SLC9A8, LINC01270
